Phenotype: Atypical neurofibromatosis
Species: Homo sapiens
Database: Human Phenotype Ontology gene annotations
Identifier: HP:0007524
Parent terms: is a Neurofibroma

Genes with this phenotype in their diseases (1):
- NF1 (neurofibromin 1): 17q11 microdeletion syndrome (ORPHA:97685, occasional)
